GO term: regulation of hepatocyte growth factor receptor signaling pathway
Species: Rattus norvegicus
Database: Gene Ontology annotations
Description: Any process that modulates the frequency, rate or extent of hepatocyte growth factor receptor signaling pathway.
Identifier: GO:1902202
Synonyms: regulation of HGF receptor signaling pathway; regulation of HGF receptor signalling pathway
Parent terms: is a regulation of signal transduction
Regulates: regulates hepatocyte growth factor receptor signaling pathway
Child terms with annotated genes: negative regulation of hepatocyte growth factor receptor signaling pathway (1); positive regulation of hepatocyte growth factor receptor signaling pathway (1)
Aspect: biological process
Evidence codes: IEA electronic annotation; ISO sequence orthology; ISS sequence or structural similarity

Genes annotated directly (3):
- Macc1 (MET transcriptional regulator MACC1): involved in, ISO
- Ptpn1 (protein tyrosine phosphatase, non-receptor type 1): involved in, IEA; ISO
- Ptpn2 (protein tyrosine phosphatase, non-receptor type 2): involved in, ISS; ISO

Further genes annotated to more specific terms (2):
Esm1 Adamts12
